Organism: Homo sapiens
Source: Gene Ontology annotations
Aspect: molecular function
Evidence codes: IEA electronic annotation

Genes annotated directly (1):
- RTCB (RNA 2',3'-cyclic phosphate and 5'-OH ligase): enables, IEA

Further genes annotated to more specific terms (8):
AARS2 LIG3 LIG1 AARS1 RTCA LIG4 TSLIG1 RLIG1

GO term: ligase activity, forming phosphoric ester bonds
Catalysis of the joining of two molecules, or two groups within a single molecule, via a phosphoric ester bond, with the concomitant hydrolysis of the diphosphate bond in ATP or a similar triphosphate.
Identifier: GO:0016886
Parent terms: is a ligase activity
Child terms with annotated genes: DNA ligase activity (3); RNA-3'-phosphate cyclase activity (1); RNA ligase activity (3); peptide lactyltransferase (ATP-dependent) activity (2)
